hypodontia
Homo sapiens, Harmonizome dataset GeneRIF Biological Term Annotations

Set type: biological term
Association: gene-biological term associations from literature-supported statements describing functions of genes
Measurement: association by literature curation

Genes (14):
- COL1A2 (collagen type I alpha 2 chain)
- DKK1 (dickkopf Wnt signaling pathway inhibitor 1)
- DLX1 (distal-less homeobox 1)
- EDA (ectodysplasin A)
- EDAR (ectodysplasin A receptor)
- EDARADD (EDAR associated via death domain)
- GLI3 (GLI family zinc finger 3)
- MMP9 (matrix metallopeptidase 9)
- MSX1 (msh homeobox 1)
- NSD1 (nuclear receptor binding SET domain protein 1)
- PAX9 (paired box 9)
- RUNX2 (RUNX family transcription factor 2)
- TGFB3 (transforming growth factor beta 3)
- WNT10A (Wnt family member 10A)
